Relations of Homo sapiens NALCN in MSigDB transcription factor motif sets, through Pathway Commons

NALCN has its expression controlled by FOXJ1; NF1.